# SOX11 23321250 ChIP-ChIP Z138-A519-JVM2 Human

Organism: Homo sapiens
Source: Enrichr library ChEA 2022
Set type: target genes near binding peaks of a transcription factor in ChIP experiments
Resource: https://maayanlab.cloud/chea3/

Genes (773):
AANAT, ABCA1, ABCC12, ABCG2, ABT1, ACAA2, ACOT1, ACSS2, ACTG1, ACVRL1, ADAMTS10, ADAMTS13, ADAR, ADCK2, ADORA1, AFG3L2, AGMAT, AHNAK, AHR, AK1, ALK, ALOX12B, AMIGO2, AMZ2, ANK1,
ANKRD20A1, ANKRD53, ANP32A, ANXA2, AP1M2, AP4B1, APBB2, APBB3, APCDD1, APEX1, APOA2, APOB, AQP3, ARHGAP17, ARHGAP9, ARHGEF18, ARHGEF2, ARHGEF5, ARID3B, ARID5B, ARL16, ARL3, ARPC2, ATF3, ATG4C,
ATP12A, ATP1A2, ATP1B1, ATP2B4, ATP6V1G1, ATP6V1G2, ATXN2L, AUTS2, AVPR1B, AXIN2, B3GALNT2, B3GNT4, B4GALNT1, BAG5, BCL2, BCL6, BCORL1, BIN2, BLOC1S1, BLVRA, BMF, BNC2, BRAF, BRD2, BRI3,
BSG, BTG2, BYSL, CABIN1, CABP1, CACNA1S, CACNB4, CALB1, CALCA, CALM2, CAMK2D, CANT1, CBX4, CCDC47, CCDC50, CCDC63, CCDC97, CCM2, CCNA1, CCR6, CD109, CD1D, CD300E, CD302, CD37,
CD46, CD86, CDC37L1, CDC42SE1, CDC6, CDCP1, CDH6, CDH7, CDK5RAP2, CDK6, CDKN1B, CENPF, CEP68, CHD3, CHD9, CHIT1, CHRM2, CITED1, CLDN7, CLEC4C, CLIC1, CLK2, CLNS1A, CLYBL, CMTM1,
CNOT6L, CNTN2, CNTNAP2, CNTNAP3, COG1, COL18A1, COL1A2, COL23A1, COL27A1, COL5A3, COPZ1, COQ10A, COX4I1, CPNE2, CR1L, CREB3, CREB3L3, CRH, CRIP2, CRK, CS, CSNK2B, CTHRC1, CTNNA1, CUEDC1,
CUTA, CXCR4, CYB5D1, CYB5R3, CYFIP1, DAXX, DBNDD2, DCXR, DDX23, DDX42, DDX54, DEFB1, DEK, DENND2A, DHH, DHX32, DIDO1, DLG4, DLL3, DMTF1, DNAJC6, DNAJC7, DNM1L, DOCK8, DOK2,
DPEP2, DPF2, DPP6, DPYS, DPYSL2, DRG1, DSC2, DTX2, DUOX2, DYDC1, DYNLT1, E2F7, ECRG4, EDEM3, EDNRA, EEF1G, EEIG1, EFNA4, EGLN1, EHD1, EIF2AK2, ELAVL1, EN1, EN2, ENAH,
ENPP7, ENTPD6, EPHA1, EPN1, ERN1, ESPL1, EZH2, F11R, FAM107B, FANCD2, FASTKD4, FBXL2, FBXO17, FBXO21, FBXO31, FGF20, FGFR1, FKBP14, FLAD1, FLII, FN3K, FN3KRP, FNDC3A, FOXA3, FOXC1,
FOXD1, FOXJ1, FOXK2, FRMD3, FUT5, FZD7, GAB1, GABRA2, GAD1, GALR1, GAPDH, GATA3, GCAT, GHRHR, GLDC, GNA12, GNG12, GNG4, GNPTG, GOLGA8F, GOLPH3, GP6, GPC5, GPR132, GPR148,
GPSM3, GRB10, GRP, H6PD, HAVCR1, HCN3, HELZ, HES7, HGS, HHAT, HIC2, HIP1, HIP1R, HIPK1, HIPK3, HIVEP3, HK1, HMG20B, HMGCR, HMGN4, HMX1, HMX2, HNF4A, HOOK3, HOXA4,
HOXA7, HOXB13, HOXB4, HOXB7, HS2ST1, HSPD1, HSPE1, ID1, IFITM1, IFT20, IFT56, IFT80, IGF2BP1, IL17RD, IL4I1, ILDR1, ILF2, IMPA2, IMPACT, ING4, INTS5, IRAK4, IRF2, IRF2BP2, IRF5,
IRF8, ITGB2, ITGB8, JUNB, KAZALD1, KCNA6, KCNH1, KCNH6, KCNN4, KCNS3, KLF10, KLF4, KRT18, LBR, LBX1, LDLRAP1, LEMD3, LEO1, LGR5, LHX2, LILRA5, LIM2, LIME1, LIMS3, LIN9,
LITAF, LMAN2, LMO3, LRIG1, LRRC45, LRRFIP1, LTA, LYSMD1, MAFK, MAGEF1, MANEAL, MAP1LC3A, MAP1LC3C, MAP3K12, MAP3K8, MAP4, MAPK1, MAPKAPK5, MAPT, MARCKS, MATN2, MATR3, MAZ, MBD3, MCC,
MCM10, MED11, MED12L, MEF2C, MEIS1, MEIS2, METTL5, MIF4GD, MIXL1, MLLT11, MLLT6, MMP17, MORC2, MOSPD3, MPPE1, MPPED2, MPZ, MPZL1, MRPL12, MRPL17, MRPL24, MRPS18B, MSH5, MSI2, MSRB3,
MTA1, MTG1, MTRF1L, MUTYH, MVP, MX1, MX2, MXRA7, MYBPH, MYCBP2, MYL2, MYL6, MYNN, MYO10, MYO5B, MYO9B, NAGK, NANOS2, NBPF11, NCF1, NCLN, NCOA7, NCOR2, NDRG4, NEK5,
NEUROD1, NFATC3, NFE2L2, NFKBIE, NIPSNAP1, NLN, NME1, NME1-NME2, NMI, NOS1, NOVA2, NOX5, NPAS4, NPHS2, NPR1, NPR3, NPY5R, NR2F2, NRN1, NRXN2, NTNG2, NTRK2, NTSR2, NUMA1, NUMBL,
NXPH1, NXPH2, OAS3, ODF2L, OGT, OLFML2B, ONECUT2, OSBPL1A, OSGEP, OSM, OTOA, OXT, P2RX7, PAF1, PANK2, PAPSS2, PARD6A, PARVB, PAX5, PCDH8, PCDHA6, PCDHB15, PCDHB3, PCDHGA9, PCF11,
PCNA, PDAP1, PDCD1, PDE4D, PDXP, PELP1, PERP, PFKL, PFKM, PFN1, PHF19, PHF23, PIGN, PIK3R5, PIM2, PKD1L2, PKD1L3, PLAUR, PLB1, PLCD3, PLD1, PLEK2, PLEKHA8, PLEKHG5, PLEKHG6,
PLEKHO1, PLK1, PLXDC2, PNKP, POFUT1, POLA2, POLDIP3, POP5, PPCDC, PPL, PPP1R10, PPP1R14A, PPP2CA, PPT2, PRDM13, PRDM8, PRKAG1, PRKCG, PRKCH, PRLR, PROX1, PRR5, PRRT1, PRRT2, PSEN1,
PSMA8, PSMD3, PTDSS1, PTGER2, PTGER4, PTK2, PTPRN, PTPRN2, PTPRO, PTPRU, PUM1, PURB, PUS7L, PXMP4, RAB30, RAB34, RAB3IL1, RAB5C, RAB6B, RAD52, RANBP9, RASA1, RASA3, RASA4, RASAL2,
RASGEF1A, RASGRP4, RASSF2, RAX, RBM4, RBMX, RBMY1A1, RBMY1B, RBMY1D, RBMY1E, RBMY1F, RBP7, RCSD1, RDH8, RELB, REXO4, RFX3, RGS14, RHEBL1, RHOA, RILP, RINT1, RND1, RNF121, RNF138,
RNF168, RNF170, RNF175, RNF41, RNH1, RNPEP, ROBO1, RORC, RPA1, RPL10, RPL18A, RPL22, RPL23A, RPL26, RPL3, RPL35, RPL36, RPL36AL, RPL4, RPS13, RPS3A, RPS6KA1, RRM2, RTF1, RUSC2,
S100A6, S100PBP, SALL1, SALL3, SAMM50, SCARB2, SCD, SCNN1B, SCRIB, SDHC, SDSL, SECTM1, SEMA4D, SENP1, SERF1A, SERF1B, SERPINB6, SERPINE1, SETD1B, SETMAR, SFRP2, SGCA, SGTB, SH2D4A, SH3BGRL2,
SH3BP1, SH3BP5, SIAH1, SIGLEC8, SLC1A1, SLC23A2, SLC24A4, SLC25A6, SLC27A2, SLC30A10, SLC34A2, SLC35A2, SLC35B2, SLC35F5, SLC38A1, SLC38A2, SLC39A1, SLC43A3, SLC4A8, SLC5A11, SLC5A5, SLC8A3, SLCO5A1, SLITRK5, SMAD9,
SMARCA2, SMARCC2, SMYD4, SNAPC1, SNX1, SNX25, SORT1, SOX5, SP8, SPAG9, SPCS2, SPDYC, SPEN, SPTBN1, SQLE, SRGAP1, SRGAP3, SRM, SSTR2, ST8SIA3, ST8SIA4, STAT5B, STC2, STIM2, STIP1,
STK11IP, STK24, SULT2B1, SUMO2, SUMO3, SUV39H2, SVEP1, SVOP, SYNE2, SYNGAP1, SYNJ2, SYT2, SYTL3, TANC1, TARBP2, TAS2R38, TBC1D10B, TBCA, TBX3, TBXAS1, TCTA, TDRD5, TDRD7, TEX2, TFAP2C,
TFDP1, TFRC, THEM5, TIA1, TJP2, TK1, TLE2, TLN1, TLX3, TMCC2, TMED1, TMEM129, TMEM138, TMEM63A, TNFAIP3, TNFAIP8, TNFRSF13B, TNFSF12, TNFSF13, TNFSF14, TOE1, TOM1L1, TOMM40L, TOR3A, TPD52,
TPM1, TPM3, TPM4, TRADD, TRAF5, TRHDE, TRIM41, TRIM52, TRIM72, TRPV5, TSC22D1, TSFM, TSHZ1, TSHZ3, TSPAN16, TSPY1, TSPY2, TUBB6, TUG1, TXLNA, UBC, UBE2D3, UBE2N, UBE2O, UBE3C,
UBQLN4, UBR2, UGDH, ULK1, UNC13D, UPB1, UQCRFS1, VAMP4, VAPA, VCL, VIPR1, VPS13B, VPS35, WNT10B, XRRA1, YTHDF1, ZAP70, ZBTB7A, ZBTB9, ZC3H11A, ZDHHC17, ZFP30, ZHX2, ZIC2, ZNF160,
ZNF217, ZNF414, ZNF471, ZNF555, ZNF566, ZNF568, ZNF569, ZNF573, ZNF579, ZNF584, ZNF585B, ZNF586, ZNF594, ZNF606, ZNF608, ZNF613, ZNF616, ZNF670, ZNF691, ZNF695, ZNF71, ZNF74, ZWILCH

Study: PMID:23321250
